# PMC5015085-srep32818-s2.xls-up mRNA-Unnamed 12

Organism: Homo sapiens
Source: Enrichr library Rummagene signatures
Set type: gene sets mined from supplementary tables of open-access papers
Resource: https://rummagene.com/

Labelled up (75):
- ADORA3 (adenosine A3 receptor)
- C1QA (complement C1q A chain)
- C1QB (complement C1q B chain)
- C1QC (complement C1q C chain)
- C4A (complement C4A (Chido/Rodgers blood group))
- C4B (complement C4B (Chido/Rodgers blood group))
- C4B_2 (complement component 4B (Chido/Rodgers blood group), copy 2)
- CCL18 (C-C motif chemokine ligand 18)
- CCL19 (C-C motif chemokine ligand 19)
- CCL3 (C-C motif chemokine ligand 3)
- CCL3L1 (C-C motif chemokine ligand 3 like 1)
- CCL3L3 (C-C motif chemokine ligand 3 like 3)
- CD163 (CD163 molecule)
- CD68 (CD68 molecule)
- CEP55 (centrosomal protein 55)
- CHI3L1 (chitinase 3 like 1)
- CMPK2 (cytidine/uridine monophosphate kinase 2)
- CXCL10 (C-X-C motif chemokine ligand 10)
- CXCL11 (C-X-C motif chemokine ligand 11)
- CXCL9 (C-X-C motif chemokine ligand 9)
- EPSTI1 (epithelial stromal interaction 1)
- ESCO2 (establishment of sister chromatid cohesion N-acetyltransferase 2)
- FGF21 (fibroblast growth factor 21)
- GBP1 (guanylate binding protein 1)
- GBP2 (guanylate binding protein 2)
- GBP3 (guanylate binding protein 3)
- H2AC4 (H2A clustered histone 4)
- H2AC8 (H2A clustered histone 8)
- HPSE (heparanase)
- IFI30 (IFI30 lysosomal thiol reductase)
- IFI44L (interferon induced protein 44 like)
- IFIT3 (interferon induced protein with tetratricopeptide repeats 3)
- IKZF3 (IKAROS family zinc finger 3)
- IL2RA (interleukin 2 receptor subunit alpha)
- ISG15 (ISG15 ubiquitin like modifier)
- KIF20A (kinesin family member 20A)
- KIFC1 (kinesin family member C1)
- KNL1 (kinetochore scaffold 1)
- LILRA1 (leukocyte immunoglobulin like receptor A1)
- LILRA2 (leukocyte immunoglobulin like receptor A2)
- LILRA3 (leukocyte immunoglobulin like receptor A3)
- LILRA4 (leukocyte immunoglobulin like receptor A4)
- LILRA6 (leukocyte immunoglobulin like receptor A6)
- LILRB1 (leukocyte immunoglobulin like receptor B1)
- LILRB2 (leukocyte immunoglobulin like receptor B2)
- LILRB5 (leukocyte immunoglobulin like receptor B5)
- MKI67 (marker of proliferation Ki-67)
- MS4A4A (membrane spanning 4-domains A4A)
- MS4A4E (membrane spanning 4-domains A4E)
- MS4A6A (membrane spanning 4-domains A6A)
- MS4A6E (membrane spanning 4-domains A6E)
- MSR1 (macrophage scavenger receptor 1)
- MT1X (metallothionein 1X)
- MT2A (metallothionein 2A)
- OAS1 (2'-5'-oligoadenylate synthetase 1)
- OAS2 (2'-5'-oligoadenylate synthetase 2)
- OAS3 (2'-5'-oligoadenylate synthetase 3)
- OASL (2'-5'-oligoadenylate synthetase like)
- PARP12 (poly(ADP-ribose) polymerase family member 12)
- PCLAF (PCNA clamp associated factor)
- PLA2G2A (phospholipase A2 group IIA)
- RSAD2 (radical S-adenosyl methionine domain containing 2)
- SAA1 (serum amyloid A1)
- SAA2 (serum amyloid A2)
- SIGLEC1 (sialic acid binding Ig like lectin 1)
- SIGLEC24P (sialic acid binding Ig like lectin 24, pseudogene)
- SIGLECL1 (SIGLEC family like 1)
- SPP1 (secreted phosphoprotein 1)
- STAT1 (signal transducer and activator of transcription 1)
- TBX5 (T-box transcription factor 5)
- TFEC (transcription factor EC)
- TRIM14 (tripartite motif containing 14)
- USP18 (ubiquitin specific peptidase 18)
- USP41P (ubiquitin specific peptidase 41, pseudogene)
- VSIG4 (V-set and immunoglobulin domain containing 4)

Study: PMC5015085
